Therapeutic Target Database, clinical trial target

Drugs by highest clinical status
Phase 3: Astuprotimut-R (modulator)
Phase 2: GL-0817 (immunomodulator); IDM-2101; Polynoma-1
Phase 1: KITE-718
Discontinued in Phase 2: Melanoma vaccine (ALVAC)

Function: May enhance ubiquitin ligase activity of TRIM28 and stimulate p53/TP53 ubiquitination by TRIM28. Proposed to act through recruitment and/or stabilization of the Ubl-conjugating enzyme (E2) at the E3:substrate complex. May play a role in embryonal development and tumor transformation or aspects of tumor progression. In vitro promotes cell viability in melanoma cell lines. Antigen recognized on a melanoma by autologous cytolytic T-lymphocytes. Proposed to enhance ubiquitin ligase activity of RING-type zinc finger-containing E3 ubiquitin-protein ligases.
Class: Melanoma associated antigen
Synonyms: Melanoma associated antigen-A3; Melanoma antigen 3; MAGE3; MAGE-A3 antigen; MAGE-A3; MAGE-3 antigen; Cancer/testis antigen 1.3; CT1.3; Antigen MZ2-D
Gene: MAGEA3
Target: Melanoma-associated antigen 3 (MAGEA3)
